Organism: Homo sapiens
Source: Enrichr library Orphanet Augmented 2021
Set type: genes associated with a disease
Resource: http://www.orphadata.org/

Genes (102):
TIGAR GTPBP4 NANP SRFBP1 TAF1A UTP15 MRPL19 TARS1 PWP1 GTF2E1 PSMD12 MAK16 CENPQ MZT1 TSN ETF1 CCDC43 TRMT10C WDR43 SPRTN PSMC2 MRPL39 CEBPZ ERCC8 GTF2H3
RPF2 GPN3 DCAF13 TIMM8A RARS1 TFAM SMG8 CCT4 ZC3H15 CHAC2 RRN3 GLRX2 TMA16 PAK1IP1 RPE RECQL TIMM17A PNO1 NAA50 RPP40 TAF13 NIPA2 BCAS2 DPM1 TFB2M
ASNSD1 VTA1 DDX21 MAIP1 PFDN4 CUL2 NIFK NUFIP1 NOL10 NIP7 RIOK2 DLD ZUP1 PDCL G3BP1 PSMD14 TXNRD1 TMEM38B POLR1F SRP54 NOC3L TRMT10A SLC25A32 YARS2 PLAA
DCPH1 MOSPD1 ABCE1 GTF2F2 TRIAP1 TMX1 TRUB1 RRM2B NOL11 ZWILCH TXNDC9 TAF1B C4orf46 INTS13 THAP1 TIPRL MMADHC ARMC1 NUDCD1 DCUN1D5 MRPL47 RNASEH1 EIF2S1 AK6 OTUD6B
CDK7 PIGW

Gene list: Adult-onset chronic progressive external ophthalmoplegia with mitochondrial myopathy ORPHA:329336
